regulation of cell-substrate adhesion
Canis lupus familiaris, Gene Ontology annotations

Any process that modulates the frequency, rate or extent of cell-substrate adhesion. Cell-substrate adhesion is the attachment of a cell to the underlying substrate via adhesion molecules.

Identifier: GO:0010810
Parent terms: is a regulation of cell adhesion
Regulates: regulates cell-substrate adhesion
Child terms with annotated genes: regulation of cell-matrix adhesion (57); positive regulation of cell-substrate adhesion (50); negative regulation of cell-substrate adhesion (32); regulation of substrate adhesion-dependent cell spreading (33); regulation of substrate-dependent cell migration, cell attachment to substrate (1)
Aspect: biological process
Evidence codes: IBA biological aspect of ancestor; IEA electronic annotation

Genes annotated directly (6):
- PKP2 (plakophilin 2): involved in, IEA
- RAC2 (Rac family small GTPase 2): involved in, IEA
- SPOCK1 (SPARC (osteonectin), cwcv and kazal like domains proteoglycan 1): involved in, IBA
- SPOCK2 (SPARC (osteonectin), cwcv and kazal like domains proteoglycan 2): involved in, IBA
- SPOCK3 (SPARC (osteonectin), cwcv and kazal like domains proteoglycan 3): involved in, IBA
- THBS1 (thrombospondin 1): involved in, IEA

Further genes annotated to more specific terms (94):
- ABI3BP (ABI family member 3 binding protein)
- ABL1 (ABL proto-oncogene 1, non-receptor tyrosine kinase)
- ADAM15 (ADAM metallopeptidase domain 15)
- AGR2 (anterior gradient 2, protein disulphide isomerase family member)
- AJAP1 (adherens junctions associated protein 1)
- AP1AR (adaptor related protein complex 1 associated regulatory protein)
- APOA1 (apolipoprotein A1)
- BST1 (bone marrow stromal cell antigen 1)
- CALR (calreticulin)
- CAMSAP3 (calmodulin regulated spectrin associated protein family member 3)
- CAPN2 (calpain 2)
- CARMIL1 (capping protein regulator and myosin 1 linker 1)
- CASK (calcium/calmodulin dependent serine protein kinase)
- CCDC80 (coiled-coil domain containing 80)
- CCL21 (C-C motif chemokine ligand 21)
- CCL28 (C-C motif chemokine ligand 28)
- CD36 (CD36 molecule)
- CDC42 (cell division cycle 42)
- CDH13 (cadherin 13)
- CDK6 (cyclin dependent kinase 6)
- COL16A1 (collagen type XVI alpha 1 chain)
- COL26A1 (collagen type XXVI alpha 1 chain)
- CORO1C (coronin 1C)
- CRKL (CRK like proto-oncogene, adaptor protein)
- CUL5 (cullin 5)
- DAPK3 (death associated protein kinase 3)
- DLC1 (DLC1 Rho GTPase activating protein)
- DMTN (dematin actin binding protein)
- DOCK5 (dedicator of cytokinesis 5)
- DUSP3 (dual specificity phosphatase 3)
- ECM2 (extracellular matrix protein 2)
- EDIL3 (EGF like repeats and discoidin domains 3)
- EFEMP2 (EGF containing fibulin extracellular matrix protein 2)
- EMILIN1 (elastin microfibril interfacer 1)
- EPHA1 (EPH receptor A1)
- FAM107A (family with sequence similarity 107 member A)
- FBLN1 (fibulin 1)
- FERMT1 (FERM domain containing kindlin 1)
- FERMT2 (FERM domain containing kindlin 2)
- FN1 (fibronectin 1)
- FZD4 (frizzled class receptor 4)
- GBP1 (guanylate binding protein 1)
- GPM6B (glycoprotein M6B)
- GREM1 (gremlin 1, DAN family BMP antagonist)
- GSK3A (glycogen synthase kinase 3 alpha)
- GSK3B (glycogen synthase kinase 3 beta)
- HOXA7 (homeobox A7)
- ILK (integrin linked kinase)
- ITGB1BP1 (integrin subunit beta 1 binding protein 1)
- JAG1 (jagged canonical Notch ligand 1)
- JAK2 (Janus kinase 2)
- LDB1 (LIM domain binding 1)
- LIMCH1 (LIM and calponin homology domains 1)
- LIMS1 (LIM zinc finger domain containing 1)
- LIMS2 (LIM zinc finger domain containing 2)
- MACF1 (microtubule actin crosslinking factor 1)
- MINK1 (misshapen like kinase 1)
- MYADM (myeloid associated differentiation marker)
- MYOC (myocilin)
- NEDD9 (neural precursor cell expressed, developmentally down-regulated 9)
- NEXMIF (neurite extension and migration factor)
- NOTCH1 (notch receptor 1)
- OLFM4 (olfactomedin 4)
- OSBPL3 (oxysterol binding protein like 3)
- P4HB (prolyl 4-hydroxylase subunit beta)
- PDPN (podoplanin)
- PHLDB2 (pleckstrin homology like domain family B member 2)
- PKHD1 (PKHD1 ciliary IPT domain containing fibrocystin/polyductin)
- PLEKHA2 (pleckstrin homology domain containing A2)
- PLET1 (placenta expressed transcript 1)
- PLPP3 (phospholipid phosphatase 3)
- PTEN (phosphatase and tensin homolog)
- PTK2B (protein tyrosine kinase 2 beta)
- PTPRJ (protein tyrosine phosphatase receptor type J)
- RAC3 (Rac family small GTPase 3)
- RASA1 (RAS p21 protein activator 1)
- RCC2 (regulator of chromosome condensation 2)
- RELL2 (RELT like 2)
- RHOD (ras homolog family member D)
- RNF7 (ring finger protein 7)
- RREB1 (ras responsive element binding protein 1)
- SEMA3E (semaphorin 3E)
- SERPINE1 (serpin family E member 1)
- SKAP1 (src kinase associated phosphoprotein 1)
- SPRY4 (sprouty RTK signaling antagonist 4)
- TACSTD2 (tumor associated calcium signal transducer 2)
- TESK1 (testis associated actin remodelling kinase 1)
- THY1 (Thy-1 cell surface antigen)
- TRIOBP (TRIO and F-actin binding protein)
- TSC1 (TSC complex subunit 1)
- VCL (vinculin)
- VEGFA (vascular endothelial growth factor A)
- VIT (vitrin)
- WNT1 (Wnt family member 1)
